GO term: monoamine transmembrane transporter activity
Species: Macaca mulatta
Database: Gene Ontology annotations
Description: Enables the transfer of monoamines, organic compounds that contain one amino group that is connected to an aromatic ring by an ethylene group (-CH2-CH2-), from one side of a membrane to the other.
Identifier: GO:0008504
Parent terms: is a active transmembrane transporter activity
Child terms with annotated genes: dopamine:sodium symporter activity (2); norepinephrine:sodium symporter activity (1); serotonin:sodium:chloride symporter activity (3); monoamine:proton antiporter activity (4)
Aspect: molecular function
Evidence codes: IBA biological aspect of ancestor; IEA electronic annotation

Genes annotated directly (3):
- SLC22A1 (solute carrier family 22 member 1): enables, IBA; IEA
- SLC22A2 (solute carrier family 22 member 2): enables, IEA; IBA
- SLC29A4 (solute carrier family 29 member 4): enables, IBA; IEA

Genes annotated directly: enables, IEA (5):
- SLC6A2 (solute carrier family 6 member 2)
- SLC22A3 (solute carrier family 22 member 3)
- SLC29A3 (solute carrier family 29 member 3)
- SLC6A4 (solute carrier family 6 member 4)
- SLC6A3 (solute carrier family 6 member 3)

Further genes annotated to more specific terms (4):
SLC18A1, SLC18A2, SLC18A3, SLC18B1
